# serine racemase activity

Organism: Saccharomyces cerevisiae S288C
Source: Gene Ontology annotations
Aspect: molecular function
Evidence codes: IBA biological aspect of ancestor

Catalysis of the reaction: L-serine = D-serine.

Genes annotated directly (1):
- SRY1 (threo-3-hydroxy-L-aspartate ammonia-lyase SRY1): enables, IBA

Identifier: GO:0030378
Parent terms: is a amino-acid racemase activity
